Disease: immunodeficiency 116
Species: Rattus norvegicus
Database: Rat Genome Database disease ontology annotations
Description: A T cell deficiency that is characterized by the onset of recurrent upper and lower respiratory tract infections in infancy or early childhood and that has material basis in homozygous mutation in the CD8-alpha gene on chromosome 2p12.
Identifier: DOID:0061082
Synonyms: CD8A-RELATED CONDITION; CD8 Deficiency, Familial
Parent terms: is a autosomal recessive disease; is a T cell deficiency
Evidence codes: ISO sequence orthology

Genes annotated directly (1):
- Cd8a (CD8 subunit alpha): ISO from CTD; ISO from OMIM; ISO from ClinVar PMID:11435463
